# abnormal cell nucleus morphology

Organism: Mus musculus (genes given as human orthologs)
Source: Harmonizome dataset MPO Gene-Phenotype Associations
Set type: phenotype
Association: gene-phenotype associations from phenotyping studies of knockout mice
Measurement: association by various assays depending on phenotype

any structural anomaly of a membrane-bounded organelle of eukaryotic cells in which chromosomes are housed and replicated; in most cells, the nucleus contains all of the cell's chromosomes except the organellar chromosomes, and is the site of RNA synthesis and processing, but in some species, or in specialized cell types, RNA metabolism or DNA replication may be absent (Mammalian Phenotype Ontology, MP_0003111)

Genes (128):
ACD, ANP32B, APC, ARHGAP1, ATAD5, ATM, AURKA, AURKB, BIRC5, BRCA1, BRCA2, BTRC, BUB1, BUB1B, BUB3, CDC20, CDC25A, CDCA8, CDK1, CDK5RAP2, CDKN1A, CDX2, CENPA, CENPC, CHAF1A,
CHEK1, CHEK2, COIL, CTC1, CTNND1, DAXX, DCLRE1A, DDX11, DIDO1, DKC1, DNA2, DNASE1L2, DOT1L, EMG1, EPB41L5, ERCC1, ESPL1, EWSR1, FANCA, FANCC, FMR1, FUS, FZR1, GADD45A, GATA1,
GLRX3, GMCL1, GMNN, H3-3A, HELLS, HORMAD1, HTT, HUS1, KAT6A, KAT8, KIF22, LATS2, LBR, LEMD3, LMNA, LMNB1, MAD1L1, MAD2L1, MBD1, MCM2, MCM4, MCM8, MCM9, MCPH1, MECP2,
NEAT1, NEK7, NOC3L, PDS5B, PELO, PIF1, PINX1, PLK1, PLK3, POLR1B, POT1, PTPN11, RAD21L1, RAD54L, RAE1, RB1, RBM19, RECQL, RGPD1, RPL38, RTEL1, SGO1, SIRT1, SIRT2, SLC4A1,
SLX4, SPART, SPI1, STAG1, SUDS3, SUMO1, SYNE2, TDP2, TERC, TERF1, TERF2IP, TERT, TGFBI, TINF2, TOP3B, TOR1A, TOR1AIP1, TP53, TP53BP1, TP63, TP73, TPX2, TRIM24, TTYH1, TYR,
USP44, ZMPSTE24, ZPR1

Link: http://www.informatics.jax.org/searches/Phat.cgi?id=MP:0003111
